# Platelet:Undefined

Organism: Homo sapiens
Source: Enrichr library CellMarker Augmented 2021
Set type: marker genes of a cell type
Resource: http://biocc.hrbmu.edu.cn/CellMarker/

Genes (22):
- BSG (basigin (Ok blood group))
- CD151 (CD151 molecule (Raph blood group))
- CD226 (CD226 molecule)
- CD36 (CD36 molecule (CD36 blood group))
- CD84 (CD84 molecule)
- CD9 (CD9 molecule)
- FCER2 (Fc epsilon receptor II)
- GP1BA (glycoprotein Ib platelet subunit alpha)
- GP1BB (glycoprotein Ib platelet subunit beta)
- GP5 (glycoprotein V platelet)
- GP9 (glycoprotein IX platelet)
- ITGA2B (integrin subunit alpha 2b)
- ITGA6 (integrin subunit alpha 6)
- ITGAV (integrin subunit alpha V)
- ITGB3 (integrin subunit beta 3)
- LAMP1 (lysosome associated membrane protein 1)
- LAMP2 (lysosome associated membrane protein 2)
- LRRC32 (leucine rich repeat containing 32)
- MPL (MPL proto-oncogene, thrombopoietin receptor)
- PECAM1 (platelet and endothelial cell adhesion molecule 1)
- SLC44A1 (solute carrier family 44 member 1)
- TGFB1 (transforming growth factor beta 1)
